# cadmium ion transmembrane transporter activity (GO:0015086)

Organism: Mus musculus
Source: miEAA, GO Annotations indirect mature

microRNAs (33):
mmu-miR-501-3p, mmu-miR-212-3p, mmu-miR-466n-3p, mmu-miR-466i-3p, mmu-miR-804, mmu-miR-466o-3p, mmu-miR-466e-5p, mmu-miR-466l-5p, mmu-miR-466p-5p, mmu-miR-379-5p, mmu-miR-1187, mmu-miR-15a-5p, mmu-miR-717, mmu-miR-466d-5p, mmu-miR-466q, mmu-miR-1967, mmu-miR-582-5p, mmu-miR-362-3p, mmu-miR-1193-5p, mmu-miR-3097-3p, mmu-miR-467f, mmu-miR-132-3p, mmu-miR-466i-5p, mmu-miR-669f-3p, mmu-miR-466k,
mmu-miR-500-3p, mmu-miR-709, mmu-miR-466a-5p, mmu-miR-1839-5p, mmu-miR-466f-3p, mmu-miR-329-3p, mmu-miR-466m-3p, mmu-miR-298-5p
